# histidine phosphotransfer kinase activity

Organism: Escherichia coli K-12
Source: Gene Ontology annotations
Aspect: molecular function
Evidence codes: IBA biological aspect of ancestor; IDA direct assay; IEA electronic annotation

Serves as a phospho-His intermediate enabling the transfer of phospho group between a hybrid kinase and a response regulator.

Genes annotated directly (5):
- baeS (sensor histidine kinase BaeS): enables, IBA
- barA (sensor histidine kinase BarA): enables, IDA PMID:11022030
- dpiB (sensor histidine kinase DpiB): enables, IBA
- rcsC (histidine kinase RcsC): enables, IBA
- rcsD (RcsD phosphotransferase): enables, IDA PMID:11309126; IEA; IBA

Identifier: GO:0009927
Parent terms: is a protein kinase activity; is a molecular transducer activity
